# X-linked lymphoproliferative syndrome 2

Organism: Drosophila melanogaster
Source: Alliance of Genome Resources disease annotations
Evidence codes: IEA electronic annotation

A lymphoproliferative syndrome characterized by X-linked inheritance, immune dysregulation after viral infect that may include lymphohystiocytosis, hypogammaglobulinemia and/or splenomegaly and that has material basis in mutation in the XIAP gene on chromosome Xq25.

Associated genes (2):
- Diap2 (Death-associated inhibitor of apoptosis 2): implicated via orthology, IEA based on XIAP (Hsa)
- Diap1 (Death-associated inhibitor of apoptosis 1): implicated via orthology, IEA based on XIAP (Hsa)

Identifier: DOID:0060706
Synonyms: XIAP deficiency; XIAP-RELATED DISORDER; X-LINKED LYMPHOPROLIFERATIVE DISEASE DUE TO XIAP DEFICIENCY; XLP2
Parent terms: is a lymphoproliferative syndrome; is a X-linked recessive disease
